Gene set: Motoneuron
Species: Homo sapiens
Database: Enrichr library Jensen TISSUES
Set type: genes or proteins expressed in a tissue or cell type
Resource: http://tissues.jensenlab.org/

Genes (46):
ADAMTS1, ALS2, ANG, BICD2, BSCL2, CAPN15, CHODL, COIL, DDX20, DOK7, DYNC1H1, GDPD5, GEMIN2, GEMIN4, GEMIN5, GEMIN6, GEMIN7, GRIN3B, HNRNPR, HOXD10, IGHMBP2, ISL2, LDB1, LHX3, LHX4,
LMNB1, MN1, MNX1, NAIP, NKX6-1, NOP56, NOTCH3, PLA1A, PLS3, SETX, SMCR8, SMN1, SMN2, SNUPN, STRAP, UBQLN2, VAPB, VPS54, WDR41, ZNF512B, ZPR1
